Compound: Atranorin
Species: Homo sapiens
Database: DSigDB
Evidence: ChEMBL activity

Targets (1):
- CYP3A4 (cytochrome P450 family 3 subfamily A member 4): Potency 12589.3 nM
